Organism: Bos taurus
Source: Gene Ontology annotations
Aspect: biological process
Evidence codes: IBA biological aspect of ancestor; IEA electronic annotation; ISS sequence or structural similarity

Genes annotated directly (8):
- MAP6 (microtubule associated protein 6): involved in, IBA
- IFT54 (intraflagellar transport 54): involved in, IBA; IEA
- BICD2 (BICD cargo adaptor 2): involved in, IBA; IEA
- MAP6D1 (MAP6 domain containing 1): involved in, IBA
- TPPP (tubulin polymerization promoting protein): involved in, ISS
- CDK2AP2 (cyclin dependent kinase 2 associated protein 2): involved in, ISS; IBA
- ROCK1 (Rho associated coiled-coil containing protein kinase 1): involved in, ISS
- GSK3A (glycogen synthase kinase 3 alpha): involved in, IBA

Genes annotated directly: involved in, IEA (11):
- ATAT1 (alpha tubulin acetyltransferase 1)
- BICD1 (BICD cargo adaptor 1)
- CDK5R1 (cyclin dependent kinase 5 regulatory subunit 1)
- CEP70 (centrosomal protein 70)
- DIXDC1 (DIX domain containing 1)
- EFNA5 (ephrin A5)
- EPHA3 (EPH receptor A3)
- MARK2 (microtubule affinity regulating kinase 2)
- PAFAH1B1 (platelet activating factor acetylhydrolase 1b regulatory subunit 1)
- PRKACA (protein kinase cAMP-activated catalytic subunit alpha)
- RHOA (ras homolog family member A)

Further genes annotated to more specific terms (79):
A0A3Q1LQQ1, ABL1, AKAP9, ANKRD53, APC, ARHGEF2, ARL2, AURKB, BMERB1, CAMSAP1, CAMSAP2, CCSAP, CDH5, CHMP1B, CHMP3, CHMP4A, CHMP4C, CHMP5, CHMP6, CIB1, CKAP2, CKAP5, CLASP1, CLASP2, CLIP3,
DRG1, DYNC1H1, EML2, EML3, F1N1C2, FKBP4, FSD1, GAS2L1, GAS2L2, GBA2, GIT1, GNAI1, GSK3B, HDGFL3, HSPA1A, INPP5J, KATNB1, KIF21A, MAP1A, MAP1B, MAP1S, MAP2, MAPK15, MAPRE1, MAPRE2,
MAPRE3, NAV3, NUP62, PAK1, PLK1, PSRC1, RAE1, SENP6, SKA1, SKA2, SKA3, SLAIN2, SNCA, SPAG5, SPAST, SPEF1, STMN1, STMN2, STMN3, STMN4, STMND1, TAOK1, TBCD, TOGARAM1, TPR,
TPX2, TTBK2, TUBB4A, VPS4B

GO term: regulation of microtubule cytoskeleton organization
Any process that modulates the frequency, rate or extent of the formation, arrangement of constituent parts, or disassembly of cytoskeletal structures comprising microtubules and their associated proteins.
Identifier: GO:0070507
Synonyms: regulation of microtubule cytoskeleton organisation; regulation of microtubule dynamics
Parent terms: is a regulation of microtubule-based process; is a regulation of cytoskeleton organization
Regulates: regulates microtubule cytoskeleton organization
Child terms with annotated genes: regulation of microtubule polymerization or depolymerization (58); regulation of spindle organization (24); regulation of microtubule anchoring at centrosome (1)
